Organism: Homo sapiens
Source: Harmonizome dataset HMDB Metabolites of Enzymes
Set type: metabolite
Association: protein-metabolite associations by manual literature curation
Measurement: association by literature curation

Genes (34):
APOC3, CPT1A, P4HB, LIPG, CPT2, CD36, LPL, LIPE, CPT1B, APOE, CES1, LIPA, MGLL, APOA5, MTTP, PNPLA3, MOGAT1, PLB1, LIPF, PNLIPRP2, CETP, CEL, APOA4, MOGAT3, MOGAT2,
APOA1, SLC27A1, LIPC, DGAT2, APOB, PNLIPRP1, DGAT1, PNLIP, PNPLA4

Gene set: TG(22:1(13Z)/22:1(13Z)/22:4(7Z,10Z,13Z,16Z))
Link: http://www.hmdb.ca/metabolites/HMDB51637
